Organism: Homo sapiens
Source: Enrichr library Rummagene transcription factors
Set type: gene sets mined from supplementary tables of open-access papers
Resource: https://rummagene.com/

Genes (97):
- PLXNC1 (plexin C1)
- USP32 (ubiquitin specific peptidase 32)
- ABI1 (abl interactor 1)
- PAK1 (p21 (RAC1) activated kinase 1)
- NADK (NAD kinase)
- ELOVL5 (ELOVL fatty acid elongase 5)
- TRIM25 (tripartite motif containing 25)
- PTEN (phosphatase and tensin homolog)
- RIPOR2 (RHO family interacting cell polarization regulator 2)
- PTBP3 (polypyrimidine tract binding protein 3)
- GPBP1L1 (GC-rich promoter binding protein 1 like 1)
- KCMF1 (potassium channel modulatory factor 1)
- CHST15 (carbohydrate sulfotransferase 15)
- FBXL5 (F-box and leucine rich repeat protein 5)
- OSBPL11 (oxysterol binding protein like 11)
- MAP3K5 (mitogen-activated protein kinase kinase kinase 5)
- SNX27 (sorting nexin 27)
- PIP4P2 (phosphatidylinositol-4,5-bisphosphate 4-phosphatase 2)
- PAK2 (p21 (RAC1) activated kinase 2)
- ST3GAL2 (ST3 beta-galactoside alpha-2,3-sialyltransferase 2)
- SNX6 (sorting nexin 6)
- RASSF3 (Ras association domain family member 3)
- ZNF267 (zinc finger protein 267)
- ACAP2 (ArfGAP with coiled-coil, ankyrin repeat and PH domains 2)
- MEFV (MEFV innate immunity regulator, pyrin)
- TMEM154 (transmembrane protein 154)
- STXBP3 (syntaxin binding protein 3)
- CUL4B (cullin 4B)
- ACTR3 (actin related protein 3)
- STAT3 (signal transducer and activator of transcription 3)
- ST8SIA4 (ST8 alpha-N-acetyl-neuraminide alpha-2,8-sialyltransferase 4)
- TANK (TRAF family member associated NFKB activator)
- ANTXR2 (ANTXR cell adhesion molecule 2)
- MAU2 (MAU2 sister chromatid cohesion factor)
- ITM2B (integral membrane protein 2B)
- LAMP2 (lysosome associated membrane protein 2)
- RAB11FIP1 (RAB11 family interacting protein 1)
- NRDC (nardilysin convertase)
- HSDL2 (hydroxysteroid dehydrogenase like 2)
- ANKRD13A (ankyrin repeat domain 13A)
- RNASEL (ribonuclease L)
- TBC1D1 (TBC1 domain family member 1)
- IRF2 (interferon regulatory factor 2)
- ALPK1 (alpha kinase 1)
- RCOR1 (REST corepressor 1)
- EVI2B (ecotropic viral integration site 2B)
- STAM2 (signal transducing adaptor molecule 2)
- TOX4 (TOX high mobility group box family member 4)
- GTF2I (general transcription factor IIi)
- RAB21 (RAB21, member RAS oncogene family)
- ENTPD1 (ectonucleoside triphosphate diphosphohydrolase 1)
- PCMTD1 (protein-L-isoaspartate (D-aspartate) O-methyltransferase domain containing 1)
- ARHGAP26 (Rho GTPase activating protein 26)
- CRK (CRK proto-oncogene, adaptor protein)
- SP1 (Sp1 transcription factor)
- PYHIN1 (pyrin and HIN domain family member 1)
- UBE2W (ubiquitin conjugating enzyme E2 W)
- COP1 (COP1 E3 ubiquitin ligase)
- STAG2 (STAG2 cohesin complex component)
- TBK1 (TANK binding kinase 1)
- DOCK8 (dedicator of cytokinesis 8)
- BAZ1A (bromodomain adjacent to zinc finger domain 1A)
- NRBF2 (nuclear receptor binding factor 2)
- SBF2 (SET binding factor 2)
- GIT2 (GIT ArfGAP 2)
- TOP1 (DNA topoisomerase I)
- MARK2 (microtubule affinity regulating kinase 2)
- ARHGAP27 (Rho GTPase activating protein 27)
- SHOC2 (SHOC2 leucine rich repeat scaffold protein)
- CUL3 (cullin 3)
- PPP1R18 (protein phosphatase 1 regulatory subunit 18)
- PRKAR1A (protein kinase cAMP-dependent type I regulatory subunit alpha)
- MXD1 (MAX dimerization protein 1)
- NUMB (NUMB endocytic adaptor protein)
- NBR1 (NBR1 autophagy cargo receptor)
- RNF13 (ring finger protein 13)
- RALB (RAS like proto-oncogene B)
- VEZF1 (vascular endothelial zinc finger 1)
- PICALM (phosphatidylinositol binding clathrin assembly protein)
- RYBP (RING1 and YY1 binding protein)
- UBXN2B (UBX domain protein 2B)
- SELL (selectin L)
- RASSF2 (Ras association domain family member 2)
- USP6 (ubiquitin specific peptidase 6)
- SUDS3 (SIN3A corepressor complex component SDS3)
- P2RY13 (purinergic receptor P2Y13)
- IGSF6 (immunoglobulin superfamily member 6)
- CSF2RB (colony stimulating factor 2 receptor subunit beta)
- STK38L (serine/threonine kinase 38 like)
- FLI1 (Fli-1 proto-oncogene, ETS transcription factor)
- STX3 (syntaxin 3)
- MTMR3 (myotubularin related protein 3)
- LYN (LYN proto-oncogene, Src family tyrosine kinase)
- MNDA (myeloid cell nuclear differentiation antigen)
- STAU1 (staufen double-stranded RNA binding protein 1)
- LRRK2 (leucine rich repeat kinase 2)
- DENND3 (DENN domain containing 3)

Set: PMC4196925-pone.0109760.s005.xlsx-Supp Table 1 Genes In Immune mo-FLI1 Mod FLI1
Study: PMC4196925
